# PMC8863882-41419 2022 4627 MOESM8 ESM.xlsx-S-table4-down FaDu DDP Vs FaDu-gene Id

Organism: Homo sapiens
Source: Enrichr library Rummagene signatures
Set type: gene sets mined from supplementary tables of open-access papers
Resource: https://rummagene.com/

Labelled down (1050):
PIN4, FAM47A, CCNB3, KIF4B, MIS18BP1, RIPOR1, MAP4K5, PDCL, EPDR1, ZNF679, CDK20, PTP4A2, DNAAF2, SLC22A4, OR7G3, STRBP, NR6A1, COLGALT2, OARD1, CENPP, SPTAN1, HP, NUP188, PMFBP1, IFNA10,
AR, XAB2, IFNA16, APOBEC4, LAPTM5, BTBD9, NKAIN3, ACER2, MR1, EVI5L, GOLGA3, ZNF506, SYT17, BATF, MARCHF2, ATG4D, SPATA9, ZGLP1, ZNF486, IFNA8, ERN1, DDX28, CAMK1D, ATL1, DCUN1D1,
TYK2, OR1N2, SOS2, PRMT7, NCAPH, ZER1, CD320, EPB41, DHX38, GOLM1, GPR176, ITGB1BP2, LRR1, FAM47B, OR1L6, SESN2, LRMDA, L3MBTL4, NOL3, CDH3, MEGF11, RABEPK, WIPF1, OPRD1, LCK,
RANBP10, PDZD11, S1PR3, PRRX2, VPS41, ABLIM1, ZFAND3, DPP10, KIF6, ATXN1L, MARCKSL1, HACD4, KEAP1, GABRB3, NISCH, CLEC18B, ELL2, KIAA1217, RGSL1, HOOK3, MDGA2, PDF, ARPC5, TMEM170B, UNC5C,
PCNT, VAC14, ANKRD63, NCF2, RPS4X, TRADD, SRSF4, ADGRB2, GLUL, SNRNP40, CHRNA4, FCER2, TMEM208, SET, FAM47C, KIAA1614, AGTPBP1, STX12, TOMM6, PTPRU, CBLL2, ZDHHC12, CSMD2, ANGPTL6, CMTR2,
SWT1, RAB11B, SYK, TOR1A, CYB5B, KCNMA1, PDP2, CERS3, OR1J2, TSLIG1, IFNA14, DMRTC1B, TUT7, CHRNB4, BANK1, GLO1, SUMF1, FRS3, OTUD6A, SPIN1, CBLL1, TMEM234, STRCP1, TELO2, CNTNAP2,
OR5C1, ADAMTSL1, RAB14, GALNT9, GUCA1ANB-GUCA1A, TRMU, PLA2G4A, HPR, TMEM54, TPR, DERPC, DLD, PTK6, ADAMTS9, OGT, FNBP1, PYGL, RSU1, KCNB2, SPATA31E1, TRUB2, GLP1R, TAF12, VN1R2, FDX2,
LRRC8E, DNAJB9, CFAP221, IGBP1, CAMK2D, PPP3CB, KHDRBS1, SYNC, CMTM2, PSMB7, LAMC2, DHX9, IER5L, MVB12B, SEC22A, S100PBP, DCC, LHX6, ICAM4, NRCAM, UBL5, PHYHD1, ENG, OGN, FABP3,
CNTRL, NIBAN2, MCEMP1, ZNF121, RCC1, ARSK, SLC7A6, ASPN, GPR141, LCLAT1, IFNA1, BBS9, DIRAS2, CALB2, UQCC1, DOLK, FBXO34, CTCF, ADCY7, ATP5IF1, ELAVL1, INSL6, VCPKMT, ZMYM2, TXLNA,
EIF5, ZNF665, CCDC92, FGD3, AGBL4, RBM12B, ZNF732, CMTM1, MBD3L1, ZNF722, CACNA1E, HAUS6, IFNA21, ZNF558, SHC3, SEMA5B, TBC1D13, TMEM248, MORN5, SNX12, LNPEP, PJA1, ABHD12B, ZC3H12B, SLC9A5,
CLEC18A, NEMF, FKBP3, GJB1, CIZ1, IVD, AP1G1, DDOST, FCSK, TACR3, PSMB10, NONO, BYSL, CCDC32, KANK3, NRF1, LRFN2, TFRC, CHST14, NLGN1, YEATS2, DUS2, PHACTR1, CISD2, IGBP1C,
KNSTRN, COL16A1, DENND4C, LRRC8A, VAV2, LIX1, CLVS2, LBP, XRCC6, PIN1, CDC37, PDCD1LG2, ZBTB43, HERPUD2, SH3GL2, TEX11, ZNF362, GPR21, FARSB, POM121C, PPP2R5E, FAM47DP, AGPS, TEDDM1, PRAM1,
SPOCD1, NPL, KCTD15, ZKSCAN2, NMNAT2, KIF4A, HADHA, FAM161A, ESPNL, NR5A1, PNPLA8, GMEB1, TMCO5A, STRC, COQ4, TMEM156, CES4A, INPP5B, SLC12A4, LRRC40, CTSL, CRAT, AGRP, TFEB, MT1X,
COG4, NOB1, DDX19A, DAB2IP, RNF19B, RIPOR3, MED18, TSEN15, BICD2, MRPL4, RGS16, NAIF1, PDC, MRPL28, GFOD2, CTSV, CAMTA1, EEPD1, HPCA, TRAPPC5, DDX19B, AUTS2, DHX57, WDR38, CDH4,
DECR2, TERF2, IPPK, HNRNPM, MAP2K7, FAM177A1, TINAGL1, PTGES2, ASB6, BEAN1, AMPH, MUC16, CARD19, BAZ2B, AK2, ICAM1, KLHDC2, PKN3, PCP2, ENTPD8, HIVEP3, NLRP12, OSBPL1A, WIF1, TTC39B,
EFNB1, TRIM9, CDH1, MKLN1, SLC25A25, PCCA, ZNF718, ISCA1, CSGALNACT2, FOXO4, TERB1, SLC15A1, NIN, NLGN3, HSF4, DHODH, SHFL, FOXP4, SYNPO2, PTGES, MED12, PLCB2, DCDC2B, FAM81B, CDKN2A,
LRSAM1, FRMD6, S1PR2, GLE1, P2RY4, MANBA, ZNF708, LAT, SLC9B2, OLFML2A, GPR162, ZBTB8B, ZNF160, APOBEC2, DAAM2, MBD5, ICAM5, DNM1, EXOC3L1, PLXDC1, GPR150, GPR22, FCMR, IFNA7, IVNS1ABP,
CCDC9B, MOCS1, ZNF846, OTOF, ZNF716, MAPKAP1, EXOSC6, ZNF557, ZNF23, DPEP2, FKBP6, CALN1, TSSK3, OR7E24, TREML4, ZNF317, CPNE4, RCAN3, IARS1, NOS1AP, SLC71A2, IQCC, BRCA2, ERBIN, ASIP,
TTLL11, GLG1, LCN2, CEP89, TMED3, NFIC, MATCAP2, CABP1, TREM2, TAT, CERS4, CFAP157, SFRP4, PTGS2, KLHL28, IFNA17, SBDS, SWAP70, NPHP1, PDPR, IL34, ELMO3, AARS1, RAB36, TMEM260,
POM121, GOLGA2, ZNF726, RPS28, ESRP2, ANGPTL4, YTHDF2, POLR2M, TPPP3, NSUN6, EFCAB3, IFNA2, DPP6, CCND3, NHSL3, SYAP1, HMGB4, URM1, TSHZ2, TOR2A, CDH5, RPRD1B, AKAP8L, PEX5L, CATSPERD,
ZDHHC1, WWOX, SNX33, SFRP1, GATAD2B, NEK9, SPOUT1, IST1, ESM1, PRELID3A, VN1R3, SEPTIN7, FAT3, TGFBR3L, SNAPC3, CLEC18C, LAMB1, NFAT5, GFRA1, SLC26A3, RGS8, ZNF648, FSIP1, ARR3, ECM2,
COL5A3, AFAP1L1, ANKHD1-EIF4EBP3, CAV2, GCSH, CAMSAP3, GSN, ZNF821, DPM2, CHAT, SKIC3, NAE1, CBFB, SNTB2, RNF2, PPAN-P2RY11, FAM174C, VPS8, DISP2, HAS3, PARD6A, NKD1, FBXL12, ZFP90, DGKD,
LAS1L, PABPC1L2B, MACF1, YIPF6, SPTLC1, ZSCAN20, CARD11, PTGS1, SHCBP1L, CHST4, CDH11, MIGA2, OR7D4, RRAGA, RPS6, APOH, HYDIN, CXCR3, XPR1, PRG4, CNR2, GASK1A, NRXN1, RPL36AL, CAPN12,
VN1R4, SDC3, NAA35, PCBP3, IL2RG, NSUN5P2, RGL1, MDFI, UTP4, TESC, ASCC3, SUSD3, KLHL9, USP25, OR1M1, OMD, GAS1, RPL36A, CD209, NFATC3, ATP8A2, PLEKHJ1, SLC27A6, S1PR5, ZNF483,
RRM1, TOGARAM1, ADGRV1, CKLF, SLC39A8, IFNA4, CARMIL2, CCDC158, SNAPC4, PHC3, STX6, GPR88, EPB42, SEMA4D, RNASEL, LMX1B, BFSP2, BMF, EDC4, NFIL3, CCL25, RTL5, UBE2D3, EEIG1, FBXL8,
CDKN2B, KCNK5, MORC3, ENKD1, TMEM39B, DMRTA1, OR1J4, SPTBN4, MARVELD3, L2HGDH, PZP, ADAMTS10, DAPK1, OR1N1, THAP11, SLC2A8, PCDH9, ACD, FRMD4A, ST6GAL1, CDH16, ZBTB26, CTRL, RPL6, CDX4,
CNTLN, NFYA, RDH8, RGS22, SRP14, PSKH1, PSMD7, EHMT1, GDPD2, ARHGAP10, FAM167B, ARMC9, ZNF414, PGC, ZNF347, ZCCHC17, GREB1L, ZNF670, HEPH, CAST, PEAK1, FAM229A, TRPC4AP, SYN1, PLIN2,
OLFM2, INMT, OR1L4, CKS2, CHTF8, LAMC1, ZNF735, MLKL, PPAN, AK8, USP49, HSPA5, DUS4L, CDK9, ODR4, SAV1, TMEM179, CCDC91, TXNL4B, GPC6, ANLN, RPH3AL, TMEM62, ZNF426, TBC1D22A,
TRMT1L, MTAP, C5, BMPER, ENDOG, KNL1, SYDE2, SFXN1, NIP7, MSN, BCAP29, FPGS, NINJ1, ORC5, SFT2D1, SLC24A2, CENPT, RFWD3, HCAR1, WDTC1, EIF3G, PLA2G5, STARD8, RTRAF, EDEM3,
ARMH4, CITED1, DPEP3, FOCAD, NALF2, GOLGA1, DPP7, PEF1, DGAT2L6, MECR, TSPO2, RALGPS1, OR1L8, ATP6V0D1, ZNF490, PLA2G15, EIF3I, ZBTB34, CMTM3, TRIM50, AK1, NQO1, CTXN1, GNAI3, NUTF2,
CNGA3, CA7, PRRC2A, CRX, MLIP, UBXN4, SMG7, TREML2, MLLT3, RETN, LRRC36, A3GALT2, PDE4A, DYNC1LI2, AZIN2, NFKB1, BSDC1, KRABD5, CHIC1, TBX20, SLC9B1, TMED6, FA2H, AOAH, KPNA6,
HMCN1, ZMYM3, PHLPP2, MYO1F, ZNF117, CDR2L, BNC2, GPBP1, PIGX, TREML1, DDB2, GARNL3, CCDC171, TYW1B, PSIP1, HLF, PARD3B, GAPVD1, ZFHX3, GALNT17, STXBP2, SLC26A4, RPS29, MT2A, DNAH17,
XXYLT1, IFNA6, SAYSD1, SF3B3, TIMM44, MATCAP1, PHF2, CLEC4G, HSD11B2, NPSR1, MTSS2, SERINC5, NDUFA7, ODF2, FANCM, SWI5, BBLN, SMPD3, ST6GALNAC4, CHFR, XIRP2, PNOC, TENT5D, USP20, ARTN,
POLE2, ROR2, ZBTB6, RAD51, TRNAU1AP, COG5, AWAT2, TAF8, ARF6, WDR70, ANGPTL2, TMEM200B, ZNF728, FBXL7, PCSK1, POM121B, OR1Q1, PET100, RPL10L, FNDC5, ST8SIA4, MGAT2, ADCY9, CDA, CENPE,
BAHD1, TRIM62, RCBTB1, WNK2, PRPF39, NXNL2, MRAP2, PTPA, DYNC2I2, SEC14L1, DNMT1, KCTD19, TBC1D8, ZNF90, UPP1, SNAPC2, MCC, RXRA, NHSL2, STARD3NL, NSUN5, PIP5KL1, UNC5CL, RRAD, CCDC28B,
GUCA1B, ARPC5L, TTC16, BUB1B, NKAIN1, IFNA13, VPS4A, ERAP1, PBX3, OR1J1, E2F4, WWP2, RP9, PRKCA, CCDC137, CASR, NME8, IER5, TOR1B, BMERB1, IFNA5, RAVER1, ITGB1, PHC2, PGAP6,
CMTM4, NME4, RBM18, NTMT1, IFNE, TYW1, TAF1L, ABCG2, SETSIP, AUH, CRB2, CEP128, NOL8, OR2Z1, CDKL1, LHX2, IFNB1, DMRTC1, GLT1D1, SLC1A7, CDKN2C, KREMEN1, EDA2R, NDUFA8, KIF3B,
TSNAXIP1, PPP6C, ELMO1, HDAC8, ZNF600, GUCA1A, ERCC6L, KYAT1, CES3, SFSWAP, ANKHD1, DOLPP1, PHACTR4, DMAC2L, ACTL9, ST8SIA1, SCAI, CEP112, RFESD, PCMT1, DENND1A, RABGAP1, STOM, SLC16A5, KLHDC1,
SPRED1, ZNF266, RIOK2, OPHN1, FAM120A, TANGO6, PUM1, SH3GLB2, GNG2, DPPA2, LARP4, HCRTR1, RMDN3, MED20, TK2, RPUSD2, PHAF1, ST6GALNAC6, PHKA1, SERINC2, LAMA2, GLRX, SLC27A2, LCAT, YARS1,
PRR36, FASTKD2, MRPS10, ZBTB8A, SLC7A3, KRT8, PTRH1, RASGRP1, SH2D3C, ABCC1, RC3H2, ZNF880, ZNF493, RPS6KA2, KCNK16, RGMB, CES2, EDA, ZNF561, INPP4B, AWAT1, CERCAM, MATN1, GADD45G, SAXO1,
BASP1, HDAC1, NRN1L, SLC7A6OS, DPY19L1, RAB42, TREM1, ZNF562, CACNA1A, CHKA, GTF2IRD1, STXBP1, PTPN1, ZNF595, COG8, DNAH8, EIF2AK4, NAP1L2, FBRSL1, SCAPER, VSIG4, THBS1, TSLIG3B, SECISBP2, SLC27A4,
NID2, B3GNT9, ST3GAL2, NIBAN1, TMX1, CHD1, ANKRD10, RPL12, CDC42BPB, DLG3, PHGR1, FAM174A, U2SURP, CIAO2B, MRRF, RHOBTB3, TNS3, RBBP4, PKD1, BDH2, FHOD1, PES1, TAF1, PLEKHG4, NEK6

Study: PMC8863882
